# negative regulation of norepinephrine uptake

Organism: Sus scrofa
Source: Gene Ontology annotations
Aspect: biological process
Evidence codes: IEA electronic annotation

Any process that stops, prevents, or reduces the frequency, rate or extent of the directed movement of norepinephrine into a cell.

Genes annotated directly (1):
- SNCA (synuclein alpha): involved in, IEA

Identifier: GO:0051622
Synonyms: down regulation of norepinephrine uptake; down-regulation of norepinephrine uptake; downregulation of norepinephrine uptake; negative regulation of levarterenol uptake; negative regulation of noradrenaline uptake; negative regulation of norepinephrine import
Parent terms: is a negative regulation of transport; is a regulation of norepinephrine uptake
Regulates: negatively regulates norepinephrine uptake
